calmodulin-dependent protein phosphatase activity (GO:0033192)
Mus musculus, miEAA, GO Annotations indirect mature

microRNAs (14):
mmu-miR-743a-3p mmu-miR-30e-5p mmu-miR-1983 mmu-miR-412-3p mmu-miR-124-3p mmu-miR-362-3p mmu-miR-541-5p mmu-miR-499-5p mmu-miR-743b-3p mmu-miR-329-3p mmu-miR-340-5p mmu-miR-136-5p mmu-miR-140-5p mmu-miR-324-3p
